GO term: proteasome binding
Species: Candida parapsilosis CDC317
Database: Gene Ontology annotations
Description: Binding to a proteasome, a large multisubunit protein complex that catalyzes protein degradation.
Identifier: GO:0070628
Parent terms: is a protein-containing complex binding
Aspect: molecular function
Evidence codes: IEA electronic annotation

Genes annotated directly (1):
- APC1 (anaphase promoting complex subunit 1): enables, IEA
